Phenotype: increased histone H3-K14 acetylation at silent mating-type cassette during vegetative growth
Species: Schizosaccharomyces pombe
Database: PomBase single-locus phenotype annotations
Description: A cellular process phenotype observed in the vegetative growth phase of the life cycle in which the acetylation of lysine at position 14 of histone H3 at the silent mating-type cassettes occurs to a greater extent than normal.
Identifier: FYPO:0007633
Synonyms: increased histone H3K14 acetylation at mating-type region heterochromatin during vegetative growth; increased histone H3K14 acetylation at silent mating-type cassette during vegetative growth
Parent terms: is a increased histone H3-K14 acetylation during vegetative growth

Genes whose perturbation gives this phenotype (6):
- atf1 (Atf-CREB family transcription factor Atf1): atf1delta (deletion, Chromatin immunoprecipitation experiment) PMID:15292231
- chp2 (heterochromatin (HP1) family chromodomain protein Chp2): chp2+ (wild_type, Overexpression, Chromatin immunoprecipitation experiment) PMID:18809570
- clr3 (class 2 histone deacetylase Clr3): clr3delta (deletion, Chromatin immunoprecipitation experiment) PMID:16246721; clr3delta (deletion, Chromatin immunoprecipitation experiment) PMID:11884604
- mst2 (histone acetyltransferase Mst2): mst2-CDx2 (fusion_or_chimera, Not assayed or wild type, Chromatin immunoprecipitation experiment) PMID:39096900
- pcr1 (DNA-binding transcription factor Pcr1): pcr1delta (deletion, Chromatin immunoprecipitation experiment) PMID:15292231
- sir2 (histone deacetylase, Sirtuin family, NAD-dependent Sir2): sir2delta (deletion, reporter gene assay) PMID:12867036
